Organism: Mus musculus
Source: miEAA, miRPathDB GO Cellular component mature

microRNAs (12):
mmu-miR-1191b-3p, mmu-miR-208a-3p, mmu-miR-3079-5p, mmu-miR-34b-3p, mmu-miR-466f-5p, mmu-miR-130b-3p, mmu-miR-499-5p, mmu-miR-7650-3p, mmu-miR-130a-3p, mmu-miR-208b-3p, mmu-miR-301a-3p, mmu-miR-1224-5p

microRNA set: non-motile cilium
